Organism: Homo sapiens
Source: Harmonizome dataset HMDB Metabolites of Enzymes
Set type: metabolite
Association: protein-metabolite associations by manual literature curation
Measurement: association by literature curation

Genes (34):
APOA1, APOA4, APOA5, APOB, APOC3, APOE, CD36, CEL, CES1, CETP, CPT1A, CPT1B, CPT2, DGAT1, DGAT2, LIPA, LIPC, LIPE, LIPF, LIPG, LPL, MGLL, MOGAT1, MOGAT2, MOGAT3,
MTTP, P4HB, PLB1, PNLIP, PNLIPRP1, PNLIPRP2, PNPLA3, PNPLA4, SLC27A1

Gene set: TG(22:2(13Z,16Z)/22:5(7Z,10Z,13Z,16Z,19Z)/22:5(4Z,7Z,10Z,13Z,16Z))
Link: http://www.hmdb.ca/metabolites/HMDB54613
